Organism: Gallus gallus
Source: Gene Ontology annotations
Aspect: biological process
Evidence codes: IEA electronic annotation

Genes annotated directly (1):
- CHRD (chordin): involved in, IEA

GO term: descending aorta development
The progression of the descending aorta over time, from its initial formation to the mature structure. The descending aorta is the portion of the aorta in a two-pass circulatory system from the arch of aorta to the point where it divides into the common iliac arteries. In a two-pass circulatory system blood passes twice through the heart to supply the body once.
Identifier: GO:0035906
Parent terms: is a animal gross anatomical part developmental process; part of aorta development
